PREB (prolactin regulatory element binding)
Homo sapiens, ChEA3 tissue library, brain

Content: genes co-expressed with the factor in samples of this tissue

Co-expressed genes (300):
ARHGDIA, CTSD, TAGLN2, PKM, SLC4A2, CAPN1, CAPNS1, TUBB4B, NACC1, P4HB, YKT6, GIPC1, BSG, NCLN, ADAM15, SBNO2, SEC61A1, ACTN4, SHC1, IRAK1, PFN1, GRN, VCP, GRINA, PTPA,
ZYX, FLII, GANAB, RHOC, NIBAN2, OGDH, RAB5C, NUCB1, USP5, RAB1B, PRKCSH, TFE3, GJD3, PPAN-P2RY11, ALDOA, MBOAT7, WDR1, CHPF, TPD52L2, PIEZO1, G6PD, SLC7A5, MLF2, MOGS, TLN1,
CD151, TSSK5P, CRAT, OPLAH, LASP1, TMEM259, ACADVL, S100A16, FBXW5, SPATA20, ARF5, EIF5A, EHBP1L1, LAMP1, RHOD, PRDX5, UBA1, FURIN, RPS6KA4, CERS2, EIF4G1, SMG5, PTGES2, PYGB, SQSTM1,
RIC8A, ANKRD52, IRF2BP1, PVR, TRIM28, PGAM1, CLUH, PSAP, ARF1, ISY1-RAB43, CD81, MAF1, DHCR7, TICAM1, TSPO, SURF4, CDC42EP1, LGALS1, CALR, PKN1, CLPTM1, INTS1, RAVER1, GNB2, CHMP1A,
PFKP, TESK1, AKT1, RPN1, TRNP1, CDC37, CAVIN1, LRRC59, HDLBP, NDST1, PPP6R1, PLD3, U2AF2, HLA-C, SCAF1, QSOX1, VARS1, ATP6AP1, DRAP1, ATP13A2, PLOD3, ZBTB7B, GPAA1, TXNDC5, FLNC,
S100A10, VAT1, AGPAT1, COPE, RAB11B, MSN, PCNX3, DGCR2, ITPR3, PLPP4, AP2M1, EPHX1, PPIB, CAP1, PRRC2A, HSPB1, XXBAC-BPG246D15.9, RUSF1, MTCH1, CTSZ, TSPAN17, MYO1C, MT2A, GNAI2, BTBD2,
SEC24C, ANXA6, COPG1, SEPTIN9, MAP2K2, HLA-A, RIN3, HGS, GPX4, PLOD1, ARSA, COPZ2, MAN1B1, BAG6, PRKACA, LRP10, LMF2, MST1R, HNRNPL, TMEM132A, ATP6V0E2, SLC16A13, TCIRG1, SQOR, FSCN1,
PLP2, BCL2L1, EEF2, SENP3, MXRA7, SLC52A2, UCHL1, FLNA, PNPLA2, RTKN, ABHD12, MYOF, PXN, TRIM47, CENPB, MAZ, S100A11, BHLHA15, LY6E, FLOT1, SUN2, NOMO1, CAPN2, TIMP2, FASTK,
ANAPC2, FAM120A, GJB3, AC009237.11, PNPLA6, RHBDD2, PLEC, SND1, RAB11FIP5, SSH3, EPS8L2, KRT80, NDUFV1, XAB2, MGAT4B, TMEM54, IMPDH1, FADS2, KRT7, HTRA1, MAFK, OAZ1, EML3, MAP1LC3A, RBCK1,
WFS1, PPP2R1A, SLC25A1, GRK2, ITGA3, STAT3, PSMD3, RNF187, FAM20C, ARFGAP1, TAP2, MCHR1, TRPC4AP, GPC1, EIF3B, ASPH, FBXO2, FAM219A, EFEMP2, SLC39A7, ERF, FNDC4, DBNDD1, TEKTIP1, CCND3,
NHERF2, GAL, GBF1, ORMDL3, TRAPPC1, LGALS3BP, GAS2L1, PLEKHG4, NKX2-8, TNFRSF1A, VSIR, DVL1, SDF4, NDOR1, C19orf33, FLNB, HPCAL1, ERGIC1, MYDGF, AP2B1, LAMB3, DPP7, AHNAK2, APH1A, CLIP2,
TMED10, SCARF2, SLCO4A1, CHTF8, SBF1, DHCR24, TPP1, NFE2L1, KRT20, GSK3A, MAFG, SLC75A1, SHISA4, TBC1D2, BCL9L, HLA-E, PFKL, NUDT18, RNH1, TAOK2, PXDC1, IKBKGP1, RTL8C, PCYT2, SELENON
